Organism: Homo sapiens
Source: ChEA3 tissue library, ovary
Content: genes co-expressed with the factor in samples of this tissue

Co-expressed genes (300):
MAGEA7P, MED15, RP11-701I24.1, RP11-228G3.1, MRPL50P1, DEFA5, RP11-507K13.4, TBC1D3P4, ACTR3BP3, VN1R38P, RPL12P3, MTND5P13, RP11-459D20.1, RBPJP6, SLC25A18P1, FAM231A, RP11-505K9.3, ATP5F1AP8, ASCL4, MTND5P9, CYP2A7P1, NAT16, RNF2P1, AHSP, FAM231C,
AC074367.1, OR2G2, RP11-81A1.8, HNRNPA1P45, OR56B3P, RAP1GAP, TRBV7-6, MTCO3P43, POLR3DP1, RP11-313H3.1, RP11-60C6.5, RP11-274B18.3, NDUFA5P12, LOC102723475, OR6U2P, AC073869.2, RP11-25H11.1, FBXO39, LINC02210, LAIR2, SNX18P10, RP11-289A15.1, RP11-344E13.1, LMO7DN, SLC6A17,
RPL32P33, HMGN2P17, PDCD5P1, TRAPPC2P2, BRD9, ACTR1A, GAS2L2, P2RY4, FOXE3, RPL7P39, STRIP1, AF238378.7, RP11-180P8.4, TEX35, PCDHGB7, THA1P, HMGB1P37, CCDC169-SOHLH2, UPF3AP1, MCF2L2, DTHD1, RP11-533K11.1, ATE1, ABCG4, RP11-368N21.1,
MTATP6P26, STK25P1, CTSLP2, EGFL8, ALAS2, RP11-632C17__A.1, MTCYBP29, ACOT11, RP11-355K23B.1, AC090954.5, RP11-126O22.10, PTGER3, RP11-438E8.2, RP1-319M7.2, PDGFA, CTD-2649C14.1, AC007238.1, AC013429.4, ATP6V0CP1, ZFPM2, KRTAP13-2, RP11-181C21.4, RP11-75A9.3, SLIT3, SLC25A38P1,
PLEKHH2, PITPNM3, LYPD4, RP11-345F18.1, SUPT16HP1, MTND3P1, GIPC3, SIDT2, ABCD1, PLGRKT, ANTXRLP1, MARK2P15, RP11-231N9.1, TATDN3, GS1-124K5.9, USP29, BCAS3, AC006116.20, AC006987.4, RP11-529J17.3, TXNRD2, TEX44, NOVA2, RNF113A, DDX23,
OR9G1, MIDEAS, RP11-126O22.3, DSPP, ZFAND2B, HCN4, POU4F2, TBC1D29P, RBMX2P3, DENND10P1, LINC02881, PTH, XAGE3, CHRNA2, ZNF79, CNN2P7, ZNF513, PRKAR1AP1, OR2A2, PIGBOS1, NRN1L, JADE3, RP11-1137G4.4, RP11-119H12.1, SLC13A3,
FSCN2, STX18, LIMK2, TSPEAR, DYDC1, AC073264.10, SLC35G3, PAAF1, CRMP1, ASIC2, MTND4P5, RP11-144L1.8, RP11-281O15.5, TEX55, BX004987.1, WFDC1, MCF2L, LTBP3, LIPT2, TMEM132D, NEIL1, HPS6, RD3, RP13-150K15.1, BANF2,
TENT4B, ZNF568, OR8G1, OR5BK1P, ADIG, KRT125P, PLEKHG5, MLC1, SCN2B, TIMM29, ARID3A, SNX18P24, IGKV1-13, FAXC, RDH13, ZSWIM4, AGAP14P, PTPRU, RP11-16E18.1, ZNF556, SLC12A7, CTD-2518G19.1, MYH14, LCNL1, GOLIM4,
RP11-618P17.4, TIAM2, RP11-12N13.1, STK32C, RP11-193E15.4, AMT, ANP32CP, LDB3, FIP1L1, FAM163A, ATG10, TTBK1, EXD3, OR4S1, ANP32E, OR2B2, RP11-78H18.2, ANKRD20A11P, RP11-69H7.2, ACACB, GAPDHP69, XXBAC-BPG111L9.8, MCOLN1, RTN3P1, PCDHGA6,
MINDY1, RP11-259G18.3, AP1M1, GTF2IP13, COL6A2, SPATS2, PHLDB1, AC008280.1, SYP, HSPB1, DTX2P1, SH3TC1, IGKV2OR22-4, AFDN, PRDM16, TNK2, MUC5B, GOLGA8K, PASK, RIPOR3, EMC10, SLC26A1, TCHH, EFEMP2, SBNO2,
BCR, ZIC1, RNF112, LEMD1, SPRYD7, PPP3R2, DIP2C-AS1, LIMS2, FLG, PRDM15, DYRK1A, OR7E15P, PLEKHF1, CLDN9, MX2, CTD-2547L16.3, TMEM266, HTRA3, SNX21, NEURL4, SPOPL, TMEM116, LFNG, KCNT1, PFKL,
BDP1, FGD5, FBXL18, CICP14, SLC34A3, IDUA, SMCR8, SLC25A38, ANO9, PALM3, XPO7, DMWD, MIMS3P, KCNE1, COL22A1, HEATR9, FOXR1, CEACAM19, COL6A1, SZT2, AQP12B, FGFRL1, OVOL3, CD180, C10orf53

Transcription factor: ZNF345 (zinc finger protein 345)
